Organism: Homo sapiens
Source: Harmonizome dataset PID Pathways
Set type: pathway
Association: protein-pathway associations from curated pathways
Measurement: association by literature curation

Genes (18):
ARNT, COPS5, CUL2, EGLN1, EGLN2, EGLN3, ELOB, ELOC, HIF1A, HIF1AN, HIF3A, HSP90AA1, NAA10, OS9, RACK1, RBX1, TP53, VHL

Gene list: Hypoxic and oxygen homeostasis regulation of HIF-1-alpha
Link: http://public.ndexbio.org/#/network/4c0f3584-6193-11e5-8ac5-06603eb7f303
